# gga-miR-6688-3p

Organism: Gallus gallus
Source: miRDB v6.0
Method: targets predicted by MirTarget, scored from 50 to 100; a score above 80 is most likely real

Predicted targets, score 80 to 90 (35):
- GZMA (granzyme A)
- MALSU1 (mitochondrial assembly of ribosomal large subunit 1)
- GXYLT2 (glucoside xylosyltransferase 2)
- TOM1L1 (target of myb1 like 1 membrane trafficking protein)
- CTNND2 (catenin delta 2)
- EMILIN2 (elastin microfibril interfacer 2)
- EPAS1 (endothelial PAS domain protein 1)
- SMCR8 (Smith-Magenis syndrome chromosome region, candidate 8)
- RER1 (retention in endoplasmic reticulum sorting receptor 1)
- LHPP (phospholysine phosphohistidine inorganic pyrophosphate phosphatase)
- GPN2 (GPN-loop GTPase 2)
- CLDN19 (claudin 19)
- SASS6 (SAS-6 centriolar assembly protein)
- FFAR4 (free fatty acid receptor 4)
- CACUL1 (CDK2 associated cullin domain 1)
- SFRP2 (secreted frizzled related protein 2)
- NFAT5 (nuclear factor of activated T-cells 5)
- NOL4 (nucleolar protein 4)
- TSTD2 (thiosulfate sulfurtransferase like domain containing 2)
- YIPF3 (Yip1 domain family member 3)
- MYBBP1A (MYB binding protein 1a)
- GPR149 (G protein-coupled receptor 149)
- ATPSCKMT (ATP synthase c subunit lysine N-methyltransferase)
- ST6GALNAC2 (ST6 N-acetylgalactosaminide alpha-2,6-sialyltransferase 2)
- RNF170 (ring finger protein 170)
- VCAM1 (vascular cell adhesion molecule 1)
- FGF14 (fibroblast growth factor 14)
- LIFR (LIF receptor subunit alpha)
- PRADC1 (protease associated domain containing 1)
- PPM1K (protein phosphatase, Mg2+/Mn2+ dependent 1K)
- GRK5 (G protein-coupled receptor kinase 5)
- COX18 (COX18, cytochrome c oxidase assembly factor)
- CARF (calcium responsive transcription factor)
- ARL4A (ADP ribosylation factor like GTPase 4A)
- HNRNPA1 (heterogeneous nuclear ribonucleoprotein A1)

Predicted targets, score 90 to 100 (10):
- DFNB59 (deafness, autosomal recessive 59)
- GCNT7 (glucosaminyl (N-acetyl) transferase family member 7)
- HELB (DNA helicase B)
- HOXA9 (homeobox A9)
- KNOP1 (lysine rich nucleolar protein 1)
- LOC107055127 (keratin-associated protein 9-1-like)
- MYOT (myotilin)
- PTGFRN (prostaglandin F2 receptor inhibitor)
- PTGS2 (prostaglandin-endoperoxide synthase 2)
- XDH (xanthine dehydrogenase)

Transcript models since retired from RefSeq, score 80 or more (35):
- XM_015280432
- XM_015292588
- XM_421946
- XM_015300358
- XM_015292586
- XM_015292585
- XM_004935124
- XM_015286429
- XM_015282263
- XM_015283349
- XM_015279350
- XM_015279361
- XM_015286425
- XM_015286432
- XM_003641316
- XM_015282247
- XM_015286426
- XM_004938815
- XM_015292584
- XM_015286430
- XM_015280430
- XM_015280426
- XM_015274273
- XM_015286424
- XM_015273375
- XM_015286431
- XM_015286428
- XM_015279396
- XM_015294792
- XM_015288541
- XM_004938814
- XM_015279343
- XM_015292024
- XM_015283021
- XM_004942633
